UHRF2 (Homo sapiens): relations recorded in MSigDB transcription factor motif sets

UHRF2 has its expression controlled by AR; E2F1; ESR1; ESRRA; FOXA1; FOXF2; GCM1; LEF1; RORA.